Organism: Danio rerio
Source: Gene Ontology annotations
Aspect: biological process
Evidence codes: IBA biological aspect of ancestor

Genes annotated directly (2):
- pparaa (peroxisome proliferator-activated receptor alpha a): involved in, IBA
- pparda (peroxisome proliferator-activated receptor delta a): involved in, IBA

Further genes annotated to more specific terms (1):
si:dkey-229b18.3

GO term: positive regulation of fatty acid metabolic process
Any process that activates or increases the frequency, rate or extent of the chemical reactions and pathways involving fatty acids.
Identifier: GO:0045923
Synonyms: positive regulation of fatty acid metabolism; up regulation of fatty acid metabolic process; up-regulation of fatty acid metabolic process; upregulation of fatty acid metabolic process
Parent terms: is a regulation of fatty acid metabolic process; is a positive regulation of lipid metabolic process; is a positive regulation of small molecule metabolic process
Regulates: positively regulates fatty acid metabolic process
Child terms with annotated genes: positive regulation of fatty acid oxidation (1)
